# chrX 74274027 74317429

Organism: Mus musculus
Source: miEAA, miRBase Cluster precursor

microRNAs (2):
mmu-mir-7091 mmu-mir-7092
